Disease: metabolic dysfunction and alcohol associated liver disease
Species: Xenopus tropicalis
Database: Alliance of Genome Resources disease annotations
Description: A steatotic liver disease characterized by at least one of five specified cardiometabolic risk factors and elevated alcohol consumption. This disease is distinguished from MASLD by increased alcohol consumption and from ALD by the evidence of one or more of the specified cardiometabolic risk factors. The five cardiometabolic risk factors are: (1) higher than normal body mass index or waist circumference; (2) higher than normal serum glucose or glycated hemoglobin level, or type 2 diabetes; (3) higher than normal blood pressure or hypertensive treatment; (4) higher than normal plasma triglycerides or lipid lowering treatment; and (5) lower than normal plasma high-density lipoprotein cholesterol.
Identifier: DOID:0070508
Synonyms: Alcoholic Fatty Liver; alcoholic steatohepatitis; metabolic dysfunction and alcohol related liver disease; MetALD
Parent terms: is a alcohol-associated liver disease; is a steatotic liver disease
Evidence codes: IEA electronic annotation

Associated genes (63):
- foxo1 (forkhead box O1): marker via orthology, IEA based on FOXO1 (Hsa)
- srebf1 (sterol regulatory element binding transcription factor 1): marker via orthology, IEA based on Srebf1 (Rno)
- LOC101734099 (complement C3): marker via orthology, IEA based on C3 (Rno)
- LOC100489587 (C-reactive protein): marker via orthology, IEA based on Crp (Rno)
- tnf (tumor necrosis factor): implicated via orthology, IEA based on TNF (Hsa) | marker via orthology, IEA based on Tnf (Rno)
- LOC100485927 (toll-like receptor 2 type-2): marker via orthology, IEA based on Tlr2 (Rno)
- birc2 (baculoviral IAP repeat containing 2): marker via orthology, IEA based on BIRC3 (Hsa)
- ppargc1a (PPARG coactivator 1 alpha): marker via orthology, IEA based on Ppargc1a (Rno)
- LOC100489750 (C-reactive protein): marker via orthology, IEA based on Crp (Rno)
- adipor2 (adiponectin receptor 2): marker via orthology, IEA based on Adipor2 (Rno)
- LOC100490829 (C-reactive protein): marker via orthology, IEA based on Crp (Rno)
- LOC100492966 (A.superbus venom factor 1): marker via orthology, IEA based on C3 (Rno)
- ocln (occludin): marker via orthology, IEA based on Ocln (Rno)
- tlr2 (toll like receptor 2): marker via orthology, IEA based on Tlr2 (Rno)
- ar (androgen receptor): marker via orthology, IEA based on Ar (Rno)
- ldlr (low density lipoprotein receptor): marker via orthology, IEA based on LDLR (Hsa), Ldlr (Rno)
- tjp1 (tight junction protein 1): marker via orthology, IEA based on Tjp1 (Rno)
- bpil (bactericidal permeability increasing protein like): marker via orthology, IEA based on Lbp (Rno)
- aldh2 (aldehyde dehydrogenase 2 family member): implicated via orthology, IEA based on Aldh2 (Rno); IEA based on ALDH2 (Hsa)
- cd14 (CD14 molecule): marker via orthology, IEA based on Cd14 (Rno)
- stat1 (signal transducer and activator of transcription 1): marker via orthology, IEA based on Stat4 (Rno)
- arrb2 (arrestin beta 2): marker via orthology, IEA based on ARRB2 (Hsa)
- crp.2 (C-reactive protein, pentraxin-related, gene 2): marker via orthology, IEA based on Crp (Rno)
- hamp (hepcidin 1): marker via orthology, IEA based on Hamp (Rno)
- LOC100487769 (C-reactive protein): marker via orthology, IEA based on Crp (Rno)
- XB5886928 (uncharacterized XB5886928): marker via orthology, IEA based on Crp (Rno)
- LOC108646250 (complement C3): marker via orthology, IEA based on C3 (Rno)
- cpt1a (carnitine palmitoyltransferase 1A): marker via orthology, IEA based on Cpt1a (Rno)
- LOC108644479 (C-reactive protein): marker via orthology, IEA based on Crp (Rno)
- serpinf1 (serpin peptidase inhibitor, clade F (alpha-2 antiplasmin, pigment epithelium derived factor), member 1): marker via orthology, IEA based on Serpinf1 (Rno)
- ctsb (cathepsin B): marker via orthology, IEA based on Ctsb (Rno)
- LOC100494645 (C-reactive protein): marker via orthology, IEA based on Crp (Rno)
- MGC108147 (MGC108147 protein): marker via orthology, IEA based on Crp (Rno)
- bpi (bactericidal permeability increasing protein (provisional)): marker via orthology, IEA based on Lbp (Rno)
- LOC100497914 (complement C3): marker via orthology, IEA based on C3 (Rno)
- apcs.2 (amyloid P component, serum, gene 2): marker via orthology, IEA based on Crp (Rno)
- bhmt (betaine--homocysteine S-methyltransferase): marker via orthology, IEA based on Bhmt (Rno)
- LOC100491968 (complement C3): marker via orthology, IEA based on C3 (Rno)
- c3 (complement C3): marker via orthology, IEA based on C3 (Rno)
- LOC100489659 (C-reactive protein): marker via orthology, IEA based on Crp (Rno)
- XB5810166 (uncharacterized XB5810166): marker via orthology, IEA based on Crp (Rno)
- serpine1 (serpin peptidase inhibitor, clade E (nexin, plasminogen activator inhibitor type 1), member 1): marker via orthology, IEA based on Serpine1 (Rno)
- LOC100492134 (complement C3): marker via orthology, IEA based on C3 (Rno)
- bpi5 (bactericidal permeability increasing protein 5): marker via orthology, IEA based on Lbp (Rno)
- rela (RELA proto-oncogene, NF-kB subunit): marker via orthology, IEA based on Rela (Rno)
- MGC89056 (MGC89056 protein): marker via orthology, IEA based on Ocln (Rno)
- sod2 (superoxide dismutase 2): marker via orthology, IEA based on Sod2 (Rno)
- LOC100497762 (complement C3): marker via orthology, IEA based on C3 (Rno)
- LOC101730495 (C-reactive protein): marker via orthology, IEA based on Crp (Rno)
- ppargc1b (peroxisome proliferator-activated receptor gamma, coactivator 1 beta): marker via orthology, IEA based on Ppargc1b (Rno)
- scarb1 (scavenger receptor class B member 1): marker via orthology, IEA based on Scarb1 (Rno)
- tgfb1 (transforming growth factor beta 1): marker via orthology, IEA based on Tgfb1 (Rno)
- srebf2 (sterol regulatory element binding transcription factor 2): marker via orthology, IEA based on Srebf2 (Rno)
- adipoq (adiponectin, C1Q and collagen domain containing): marker via orthology, IEA based on ADIPOQ (Hsa)
- klf5 (KLF transcription factor 5): marker via orthology, IEA based on Klf5 (Rno)
- crp.1 (C-reactive protein, pentraxin-related, gene 1): marker via orthology, IEA based on Crp (Rno)
- hmgcr (3-hydroxy-3-methylglutaryl-CoA reductase): marker via orthology, IEA based on Hmgcr (Rno)
- apcs.3 (amyloid P component, serum gene 1): marker via orthology, IEA based on Crp (Rno)
- adra2a (adrenoceptor alpha 2A): marker via orthology, IEA based on ADRA2A (Hsa)
- pemt (phosphatidylethanolamine N-methyltransferase): marker via orthology, IEA based on Pemt (Rno)
- cd68 (CD68 molecule): marker via orthology, IEA based on Cd68 (Rno)
- ren (renin): marker via orthology, IEA based on Ren (Rno)
- ca3 (carbonic anhydrase III): marker via orthology, IEA based on Ca3 (Rno)
